SECISBP2
Homo sapiens, miEAA, NPInter mature

microRNAs (20):
hsa-miR-1303, hsa-miR-16-1-3p, hsa-miR-376a-3p, hsa-miR-145-3p, hsa-miR-487a-3p, hsa-miR-543, hsa-miR-130a-3p, hsa-miR-4328, hsa-miR-3180-3p, hsa-miR-23b-3p, hsa-miR-154-3p, hsa-miR-648, hsa-miR-1911-3p, hsa-miR-3119, hsa-miR-130b-3p, hsa-miR-376b-3p, hsa-miR-744-3p, hsa-miR-1253, hsa-miR-539-5p, hsa-miR-23a-3p
